microRNA set: regulation of interleukin-1 production
Species: Homo sapiens
Database: miEAA, miRPathDB GO Biological process mature

microRNAs (2):
- hsa-miR-148a-3p
- hsa-miR-34a-5p
